Organism: Homo sapiens
Source: Alliance of Genome Resources disease annotations
Evidence codes: IAGP association of genotype and phenotype; IEA electronic annotation

Associated genes (1):
- LCAT (lecithin-cholesterol acyltransferase): implicated via orthology, IEA based on Lcat (Mmu) | implicated, IAGP PMID:16061733; IAGP

Disease: Norum disease
An autosomal recessive disorder of lipoprotein metabolism caused by mutation of LECITHIN CHOLESTEROL ACYLTRANSFERASE gene. It is characterized by low HDL-cholesterol levels, and the triad of CORNEAL OPACITIES; HEMOLYTIC ANEMIA; and PROTEINURIA with renal failure.
Identifier: DOID:1391
Synonyms: alpha LCAT deficiency; alpha Lecithin Cholesterol Acyltransferase Deficiency; dyslipoproteinemic corneal dystrophy; FED; Fish Eye Disease; LCATA Deficiencies
Parent terms: is a hypolipoproteinemia; is a Hypoalphalipoproteinemias
